Organism: Homo sapiens
Source: Enrichr library Rare Diseases AutoRIF ARCHS4 Predictions
Set type: genes associated with a disease
Resource: https://amp.pharm.mssm.edu/geneshot/

Genes (200):
CARNS1, PDZD4, ITM2C, TMEM151B, SEPTIN3, GNAO1, SLC1A2, AQP1, MAG, SLC25A23, PLEKHB1, CPNE6, EPB41L1, OLFM2, CPLX1, PHF24, DCLK2, STX1B, DIRAS1, PRR18, B4GAT1, RTKN, NDRG2, GPR37, SYNGR1,
ADORA1, RAB6B, SYT11, KIF1B, ASPNAT, ATP1A2, LHPP, SLAIN1, QDPR, KCNJ9, LRIG1, KCNA2, LYNX1, STXBP1, NCDN, CERCAM, MLC1, SEPTIN8, NCS1, CACNG7, AGAP1, KNDC1, FMNL2, BAALC, MOBP,
FGF1, TTYH2, AHCYL1, HCN2, CRYAB, CADM3, TMEM151A, GPR37L1, S100B, MYRF, ARHGAP21, MEGF8, SNAP25, PPFIA4, ADCYAP1R1, CDK18, STMN3, KCNJ10, CLIP3, CERS1, MTURN, IPO13, TOM1L2, CPLX2, SNCB,
PLXNB3, BCAN, PMP2, ARHGEF4, TMEM235, PRKAR1B, LMTK3, NDRG4, GRIN1, CADM4, YWHAG, GDI1, RIMS3, DBNDD2, BRSK1, FAM131B, GPM6B, SPTAN1, SORT1, ARHGEF25, PTGDS, PSD2, OLIG1, PHYHIP, SLC17A7,
TEF, PRNP, KCNQ2, APP, CTNND2, C1QL1, HAPLN2, SYN1, SYN2, SLC22A17, PLP1, SDC3, ATP1A3, FA2H, NFIX, PLEKHH1, ZBTB47, MAP4, DLG4, GPRC5B, AQP4, METRN, TUBB4A, CORO2B, MAPRE3,
TMEM59L, SCD5, MBP, APLP1, NLGN2, CLIP2, NRCAM, GPC1, KIF3C, OPALIN, APBB1, KIF1A, DCTN1, MTSS2, RP5-1187M17.10, DAAM2, FEZ1, NFASC, THRA, SLC6A1, SPTBN4, NRXN2, SOX8, DAB2IP, ARNT2,
SCAMP5, GDF1, DNM1, TMEM144, ZCCHC24, PACSIN1, SCRN1, FAIM2, MOG, GABBR1, MAPK8IP1, IL17D, QKI, TPPP, DNAJB2, NACC2, ABCA2, SCN4B, ERMN, FAM168A, LMTK1, APC2, SHISA4, NDFIP1, AMER2,
PAQR6, DDR1, LGI3, MAPK4, SPARCL1, MAP6D1, SEPTIN4, ADGRB2, KIF5A, CSPG5, CHADL, PCDHGC3, MAP1A, ACAP3, AK5, TAFA5, B3GAT1, PSD, LRRC4B, ATP1B2, MAPK8IP2, PACS2, DTNA, CEND1, IGSF8

Gene list: Plasmalogens synthesis deficiency isolated
